microRNA set: GO0009913 epidermal cell differentiation
Species: Homo sapiens
Database: miEAA, miRWalk GO mature

microRNAs (27):
hsa-miR-671-5p, hsa-miR-25-3p, hsa-miR-34a-5p, hsa-miR-149-5p, hsa-miR-92a-3p, hsa-miR-137-3p, hsa-miR-135b-5p, hsa-miR-31-5p, hsa-miR-326, hsa-miR-125b-5p, hsa-miR-128-3p, hsa-miR-30b-5p, hsa-miR-10b-5p, hsa-miR-615-3p, hsa-miR-145-5p, hsa-miR-324-5p, hsa-miR-130a-3p, hsa-miR-1-3p, hsa-miR-449a, hsa-miR-335-5p, hsa-miR-30a-5p, hsa-miR-449b-5p, hsa-miR-24-3p, hsa-miR-26b-5p, hsa-miR-124-3p,
hsa-miR-107, hsa-miR-103a-3p
